# lysophosphatidic acid phosphatase activity

Organism: Rattus norvegicus
Source: Gene Ontology annotations
Aspect: molecular function
Evidence codes: EXP inferred from experiment; IDA direct assay; IEA electronic annotation; IMP mutant phenotype; ISO sequence orthology; ISS sequence or structural similarity

Catalysis of the reaction: lysophosphatidic acid + H2O = phosphate + monoacylglycerol.

Genes annotated directly (6):
- Plpp1 (phospholipid phosphatase 1): enables, EXP PMID:8663293; IEA; ISO
- Acp3 (acid phosphatase 3): enables, IEA; ISO
- Plpp6 (phospholipid phosphatase 6): enables, ISS; ISO
- Plppr4 (phospholipid phosphatase related 4): enables, IMP PMID:12730698
- Acp6 (acid phosphatase 6, lysophosphatidic): enables, IEA; ISO
- Ephx2 (epoxide hydrolase 2): enables, ISS; IEA; ISO

Shown not to apply (2):
- Plppr1 (phospholipid phosphatase related 1): enables, IDA PMID:14750979
- Plppr4 : enables, ISS; ISO

Identifier: GO:0052642
Synonyms: 1-acyl-sn-glycerol 3-phosphatase activity; 2-lysophosphatidate phosphatase activity; LPA phosphatase activity; lysophosphatidate phosphatase activity
Parent terms: is a phosphatase activity
